Organism: Homo sapiens
Source: Probes & Drugs

Targets (4):
- PIK3CA (phosphatidylinositol-4,5-bisphosphate 3-kinase catalytic subunit alpha): biochemical pActivity 5.12; cellular pActivity 5.09
- PIK3CB (phosphatidylinositol-4,5-bisphosphate 3-kinase catalytic subunit beta): biochemical pActivity 7.16; cellular pActivity 5.22
- PIK3CD (phosphatidylinositol-4,5-bisphosphate 3-kinase catalytic subunit delta): biochemical pActivity 5.66
- PIK3CG (phosphatidylinositol-4,5-bisphosphate 3-kinase catalytic subunit gamma): biochemical pActivity 4.0

Compound: MIPS-9922
